Organism: Homo sapiens
Source: DisGeNET, all sources
Class: Congenital Abnormality

Score 0.1 to 0.3 (43):
- JAG1 (jagged canonical Notch ligand 1)
- ARVCF (ARVCF delta catenin family member)
- COMT (catechol-O-methyltransferase)
- COX7B (cytochrome c oxidase subunit 7B)
- ELN (elastin)
- FOXC1 (forkhead box C1)
- GP1BB (glycoprotein Ib platelet subunit beta)
- GTF2I (general transcription factor IIi)
- HCCS (holocytochrome c synthase)
- LIMK1 (LIM domain kinase 1)
- NOTCH2 (notch receptor 2)
- PEX1 (peroxisomal biogenesis factor 1)
- PEX6 (peroxisomal biogenesis factor 6)
- PEX10 (peroxisomal biogenesis factor 10)
- PEX12 (peroxisomal biogenesis factor 12)
- PEX13 (peroxisomal biogenesis factor 13)
- PEX14 (peroxisomal biogenesis factor 14)
- PIK3R1 (phosphoinositide-3-kinase regulatory subunit 1)
- PITX2 (paired like homeodomain 2)
- PEX19 (peroxisomal biogenesis factor 19)
- PEX2 (peroxisomal biogenesis factor 2)
- PEX5 (peroxisomal biogenesis factor 5)
- RFC2 (replication factor C subunit 2)
- RREB1 (ras responsive element binding protein 1)
- TBX1 (T-box transcription factor 1)
- HIRA (histone cell cycle regulator)
- UFD1 (ubiquitin recognition factor in ER associated degradation 1)
- CLIP2 (CAP-Gly domain containing linker protein 2)
- DGCR6 (DiGeorge syndrome critical region gene 6)
- ESS2 (ess-2 spliceosome associated protein)
- PEX3 (peroxisomal biogenesis factor 3)
- PEX11B (peroxisomal biogenesis factor 11 beta)
- BAZ1B (bromodomain adjacent to zinc finger domain 1B)
- PEX16 (peroxisomal biogenesis factor 16)
- GTF2IRD1 (GTF2I repeat domain containing 1)
- SEC24C (SEC24 homolog C, COPII component)
- DGCR2 (DiGeorge syndrome critical region gene 2)
- YAP1 (Yes1 associated transcriptional regulator)
- TBL2 (transducin beta like 2)
- DGCR8 (DGCR8 microprocessor complex subunit)
- NDUFB11 (NADH:ubiquinone oxidoreductase subunit B11)
- PEX26 (peroxisomal biogenesis factor 26)
- JMJD1C (jumonji domain containing 1C)

Score below 0.1, mostly text-mined (1):
PAX6

Disease: Posterior embryotoxon
UMLS: C0546967
